GO term: negative regulation of protein autoubiquitination
Species: Bos taurus
Database: Gene Ontology annotations
Description: Any process that stops, prevents or reduces the frequency, rate or extent of protein autoubiquitination.
Identifier: GO:1905524
Synonyms: down regulation of protein auto-ubiquitination; down regulation of protein auto-ubiquitinylation; down regulation of protein autoubiquitination; down regulation of protein autoubiquitinylation; down regulation of protein self-ubiquitination; down regulation of protein self-ubiquitinylation
Parent terms: is a negative regulation of protein ubiquitination; is a regulation of protein autoubiquitination
Regulates: negatively regulates protein autoubiquitination
Aspect: biological process
Evidence codes: IEA electronic annotation

Genes annotated directly (1):
- MARCHF7 (membrane associated ring-CH-type finger 7): involved in, IEA
